Organism: Homo sapiens
Source: DSigDB
Evidence: text mining of abstracts

Genes named with it (55):
- ABCA1 (ATP binding cassette subfamily A member 1): PMID 24332487, 24177187, 22284361, 24445462, 25020488, 24922957
- ABCG2 (ATP binding cassette subfamily G member 2 (JR blood group)): PMID 23347803, 23373653, 22830339, 21728961, 21728961
- ACHE (acetylcholinesterase (Yt blood group)): PMID 20214575, 24630558, 23200223, 22140425, 21527885, 22185619
- ACP2 (acid phosphatase 2, lysosomal): PMID 22823130, 20839776, 22505604, 22937990, 21596927, 20004096
- AKR1B1 (aldo-keto reductase family 1 member B): PMID 20189816, 22653923, 23768907, 20888766, 22294283, 24887556
- APCDD1 (APC down-regulated 1): PMID 21843147, 20615697, 24447850, 23768800, 23977103
- APP (amyloid beta precursor protein): PMID 21707077, 22178553, 23021373, 20691234, 20691234, 20709023
- AQP1 (aquaporin 1 (Colton blood group)): PMID 20200365, 20200365, 21510484, 21510484, 21170876, 21170876
- ATP8A2 (ATPase phospholipid transporting 8A2): PMID 24083603, 21390216, 21642944, 24600394, 21050069, 20435106
- AURKB (aurora kinase B): PMID 20635309, 24357625, 20210755, 23459584, 23376184, 23376184
- BCL2 (BCL2 apoptosis regulator): PMID 21528891, 20405848, 23244564, 21320058, 22172701, 20459046
- BCL2L1 (BCL2 like 1): PMID 23244564, 22931411, 24124106, 23832116, 19755960
- CASP3 (caspase 3): PMID 22905259, 25075032, 23155229, 24040280, 22148838, 23237975
- CBL (Cbl proto-oncogene): PMID 23119024, 24692390, 21162086, 22685582, 22731403, 22731403
- CBX8 (chromobox 8): PMID 20148565, 22148427, 24519385, 23906044, 22674310, 22642118
- CCR5 (C-C motif chemokine receptor 5): PMID 24762964, 22069466, 21388649, 22901310, 22901310, 21793507
- CDT1 (chromatin licensing and DNA replication factor 1): PMID 22429469, 24858256, 24050442, 24643703, 24643703, 24643703
- CPB1 (carboxypeptidase B1): PMID 23133610, 23133610, 21193036, 21193036, 24146999, 24146999
- CSH1 (chorionic somatomammotropin hormone 1): PMID 24471873, 24702857, 22710558, 24095016, 20487219, 24380043
- CYGB (cytoglobin): PMID 21609685, 20971505, 24376660, 20088581, 23722963, 20972760
- CYP2C8 (cytochrome P450 family 2 subfamily C member 8): PMID 22019468, 23133610, 23373653, 23902929, 23906044
- DDR2 (discoidin domain receptor tyrosine kinase 2): PMID 23991860, 22039492, 22919723, 20054098, 21288196, 22258922
- DHFR (dihydrofolate reductase): PMID 24568657, 21788136, 20026215, 22491688, 22024817, 23059970
- DNMT1 (DNA methyltransferase 1): PMID 23483409, 23483409, 23593653, 23593653, 23869687, 23869687
- EGFR (epidermal growth factor receptor): PMID 20657425, 20657425, 22302775, 20466555, 24119291, 24095095
- ERBB2 (erb-b2 receptor tyrosine kinase 2): PMID 20222851, 24794525, 21254972, 20122184, 23140436, 22204331
- F9 (coagulation factor IX): PMID 20583861, 21470368, 21714536, 24628123, 24945912, 21156218
- GCK (glucokinase): PMID 21813277, 20696150, 23242744, 22119150, 25052034
- GLI2 (GLI family zinc finger 2): PMID 24448421, 20138761, 20614838, 23337743, 24893985, 20735814
- HDAC2 (histone deacetylase 2): PMID 23184734, 25045700, 25045700, 20713670, 24304348, 24304348
- HPD (4-hydroxyphenylpyruvate dioxygenase): PMID 21707356, 20575438, 20454718, 23805942, 20138027
- HSPB2 (heat shock protein family B (small) member 2): PMID 24780601, 24780601, 23767669, 23767669, 22321511
- HTT (huntingtin): PMID 23991860, 24694346, 21834587, 24315194, 23409115, 24673477
- INS (insulin): PMID 20886041, 21162086, 23292651, 23724937, 22984596, 21791011
- KDR (kinase insert domain receptor): PMID 24119291, 22204741, 22204741, 22204331, 24315192, 24315192
- MAOA (monoamine oxidase A): PMID 22309913, 22055712, 23064123, 23010267, 24218136
- MAOB (monoamine oxidase B): PMID 21643793, 23276158, 22309913, 22309913, 23065686, 23065686
- MAP3K14 (mitogen-activated protein kinase kinase kinase 14): PMID 24673130, 24673130, 24445462, 24445462, 25020488, 25020488
- MCL1 (MCL1 apoptosis regulator, BCL2 family member): PMID 20405848, 23244564, 22172701, 24124106, 23832116, 22321511
- OPTN (optineurin): PMID 22520160, 20138761, 24697659, 24697659, 24115085, 20812134
- PARP2 (poly(ADP-ribose) polymerase 2): PMID 22148838, 23237975, 24900633, 24900633, 24996136, 21598039
- POLD3 (DNA polymerase delta 3, accessory subunit): PMID 22633687, 21414145, 20638852, 23598249, 24397558
- POLD4 (DNA polymerase delta 4, accessory subunit): PMID 24090642, 23722963, 24332487, 22704236, 23764465
- POMC (proopiomelanocortin): PMID 22357972, 22357972, 24693320, 21222266, 23294766, 20487219
- PTPN1 (protein tyrosine phosphatase non-receptor type 1): PMID 23122522, 21680062, 24366088, 24366088, 21288196, 24684845
- SLC25A20 (solute carrier family 25 member 20): PMID 23090669, 23090669, 20459046, 24945912, 24876869
- SLC52A2 (solute carrier family 52 member 2): PMID 22123322, 21126871, 21707077, 21106457, 23436572, 21644570
- STAT3 (signal transducer and activator of transcription 3): PMID 22825353, 23977103, 23368732, 24456369, 19755960, 22899991
- TACR2 (tachykinin receptor 2): PMID 23086703, 22704236, 21777187, 23294766, 23869548, 23869548
- TNF (tumor necrosis factor): PMID 20179991, 20138761, 23292651, 23292651, 21904434, 22710558
- TP53 (tumor protein p53): PMID 21619659, 24858256, 20885994, 20885994, 20459046, 24247721
- TPR (translocated promoter region, nuclear basket protein): PMID 22546000, 19845762, 24144416, 21956744, 22473703
- TSC1 (TSC complex subunit 1): PMID 21995431, 23483409, 19914831, 23724937, 21335596, 21399881
- TUBE1 (tubulin epsilon 1): PMID 24681982, 24780601, 23767669, 21774499, 22311585, 24115733
- TYR (tyrosinase): PMID 21411319, 19932528, 22146732, 22863119, 21125547, 23156992

Compound: LEAD
